Organism: Homo sapiens
Source: Harmonizome dataset GO Biological Process Annotations 2023
Set type: biological process
Association: gene-biological process associations from curated gene annotations
Measurement: association by literature curation

Genes (9):
- DLX5 (distal-less homeobox 5)
- FOXC1 (forkhead box C1)
- SCX (scleraxis bHLH transcription factor)
- MEF2C (myocyte enhancer factor 2C)
- TMEM119 (transmembrane protein 119)
- BMP4 (bone morphogenetic protein 4)
- FGFR3 (fibroblast growth factor receptor 3)
- COL13A1 (collagen type XIII alpha 1 chain)
- INPPL1 (inositol polyphosphate phosphatase like 1)

Gene set: endochondral ossification
Replacement ossification wherein bone tissue replaces cartilage. (Gene Ontology, GO_0001958)
Link: http://amigo.geneontology.org/amigo/term/GO_0001958
